cellular response to purine-containing compound
Homo sapiens, Harmonizome dataset GO Biological Process Annotations 2025

Any process that results in a change in state or activity of a cell (in terms of movement, secretion, enzyme production, gene expression, etc.) as a result of a purine-containing compound stimulus. (Gene Ontology, GO_0071415)

Link: http://amigo.geneontology.org/amigo/term/GO:0071415
Set type: biological process
Association: gene-biological process associations from curated gene annotations
Measurement: association by literature curation

Genes (9):
- RYR1 (ryanodine receptor 1)
- SLC8A1 (solute carrier family 8 member A1)
- CACNA1S (calcium voltage-gated channel subunit alpha1 S)
- GSTM2 (glutathione S-transferase mu 2)
- CASQ2 (calsequestrin 2)
- RYR2 (ryanodine receptor 2)
- RYR3 (ryanodine receptor 3)
- P2RY1 (purinergic receptor P2Y1)
- P2RY6 (pyrimidinergic receptor P2Y6)
